iModulon: CueR iModulon
Species: Pseudomonas aeruginosa PAO1
Database: iModulonDB, dataset precise411
Regulator: CueR
Function: Copper adaptation/transport
Category: Metal Homeostasis
Overlap with the known regulon: precision 85%, recall 100%
Method: independent component analysis of an RNA expression compendium
Expression variance explained: 0.23%

Member genes:
- PA1137: oxidoreductase [Energy production and conversion]
- PA3515: hypothetical protein [Translation, ribosomal structure and biogenesis]
- PA3516: adenylosuccinate lyase [Nucleotide transport and metabolism]
- PA3517: adenylosuccinate lyase [Nucleotide transport and metabolism]
- PA3518: hypothetical protein [Coenzyme transport and metabolism]
- PA3519: hypothetical protein [Coenzyme transport and metabolism]
- PA3520: hypothetical protein [Inorganic ion transport and metabolism]
- PA3521: hypothetical protein [Cell wall/membrane/envelope biogenesis]
- PA3522: resistance-nodulation-cell division (RND) efflux transporter [Intracellular trafficking, secretion, and vesicular transport]
- PA3523: resistance-nodulation-cell division (RND) efflux membrane fusion protein [Cell wall/membrane/envelope biogenesis]
- PA3574a: copper chaperone CopZ [Inorganic ion transport and metabolism]
- PA3920: metal transporting P-type ATPase [Inorganic ion transport and metabolism]
- PA4878: transcriptional regulator [Transcription]
